muramyl dipeptide kinase activity
Homo sapiens, Gene Ontology annotations

Catalysis of the reaction: ATP + muramyl dipeptide = ADP + H+ + 6-O-phospho-muramyl dipeptide.

Identifier: GO:0160047
Parent terms: is a kinase activity
Aspect: molecular function
Evidence codes: IDA direct assay; IEA electronic annotation

Genes annotated directly (1):
- NAGK (N-acetylglucosamine kinase): enables, IDA PMID:36002575; IEA
